Set: Esophageal Carcinoma
Species: Homo sapiens
Database: Enrichr library GeDiPNet 2023
Set type: genes associated with a disease
Resource: http://gedipnet.bicnirrh.res.in/

Genes (29):
WWOX, PIK3CA, CRNN, APC, CTNNB1, DCC, KRAS, ASCC1, RHBDF2, RNF6, CDKN2A, MSR1, HRAS, EGFR-AS1, RHOA, EP300, CASC11, ERBB2, MYC, STAT1, TP53, FBXW7, CTHRC1, LZTS1, TGFBR2,
EGFR, FGFR2, SMAD4, DLEC1
